Organism: Homo sapiens
Source: Enrichr library GO Biological Process 2026
Set type: genes annotated to a Gene Ontology biological process
Resource: http://www.geneontology.org/

Genes (37):
- MICOS10 (mitochondrial contact site and cristae organizing system subunit 10)
- MTX2 (metaxin 2)
- TIMM8A (translocase of inner mitochondrial membrane 8A)
- OMA1 (OMA1 zinc metallopeptidase)
- ROMO1 (reactive oxygen species modulator 1)
- MIMS1 (mitochondrial inner membrane structural 1)
- TIMM29 (translocase of inner mitochondrial membrane 29)
- MICOS13 (mitochondrial contact site and cristae organizing system subunit 13)
- TOMM70 (translocase of outer mitochondrial membrane 70)
- TIMM22 (translocase of inner mitochondrial membrane 22)
- CHCHD3 (coiled-coil-helix-coiled-coil-helix domain containing 3)
- TIMM10B (translocase of inner mitochondrial membrane 10B)
- APOO (apolipoprotein O)
- NDUFA13 (NADH:ubiquinone oxidoreductase subunit A13)
- TAFAZZIN (tafazzin, phospholipid-lysophospholipid transacylase)
- IMMT (inner membrane mitochondrial protein)
- CHCHD10 (coiled-coil-helix-coiled-coil-helix domain containing 10)
- CHCHD6 (coiled-coil-helix-coiled-coil-helix domain containing 6)
- AGK (acylglycerol kinase)
- HSPA9 (heat shock protein family A (Hsp70) member 9)
- APOOL (apolipoprotein O like)
- UQCC3 (ubiquinol-cytochrome c reductase complex assembly factor 3)
- MTX3 (metaxin 3)
- TMEM11 (transmembrane protein 11)
- SLC25A46 (solute carrier family 25 member 46)
- TIMM13 (translocase of inner mitochondrial membrane 13)
- TIMM8B (translocase of inner mitochondrial membrane 8 homolog B)
- TIMM9 (translocase of inner mitochondrial membrane 9)
- LETM1 (leucine zipper and EF-hand containing transmembrane protein 1)
- SAMM50 (SAMM50 sorting and assembly machinery component)
- TIMM10 (translocase of inner mitochondrial membrane 10)
- OPA1 (OPA1 mitochondrial dynamin like GTPase)
- CIBAR1 (CBY1 interacting BAR domain containing 1)
- GHITM (growth hormone inducible transmembrane protein)
- DNAJC11 (DnaJ heat shock protein family (Hsp40) member C11)
- MTX1 (metaxin 1)
- YME1L1 (YME1 like 1 ATPase)

Set: Inner Mitochondrial Membrane Organization (GO:0007007)
